Organism: Sus scrofa
Source: Gene Ontology annotations
Aspect: molecular function
Evidence codes: IBA biological aspect of ancestor; IEA electronic annotation

Genes annotated directly (5):
- ANKRD13C (ankyrin repeat domain 13C): enables, IBA; IEA
- GET4 (guided entry of tail-anchored proteins factor 4): enables, IBA
- IFT122 (intraflagellar transport 122): contributes to, IEA
- WDR19 (WD repeat domain 19): contributes to, IEA
- WDR35 (WD repeat domain 35): contributes to, IEA

Genes annotated directly: enables, IEA (12):
- BAG6 (BAG cochaperone 6)
- CDON (cell adhesion associated, oncogene regulated)
- CLU (clusterin)
- CNTFR (ciliary neurotrophic factor receptor)
- CRLF1 (cytokine receptor like factor 1)
- DUSP16 (dual specificity phosphatase 16)
- GAS1 (growth arrest specific 1)
- GET3 (guided entry of tail-anchored proteins factor 3, ATPase)
- GPR45 (G protein-coupled receptor 45)
- PEX19 (peroxisomal biogenesis factor 19)
- WFS1 (wolframin ER transmembrane glycoprotein)
- WRAP53 (WD repeat containing antisense to TP53)

Further genes annotated to more specific terms (35):
AIP, ANP32E, APLF, ASF1A, ATP13A1, CHAF1A, COX18, DAXX, DNAJB11, EMC1, EMC10, EMC2, EMC3, EMC4, EMC6, EMC8, EMC9, HIRIP3, IPO9, JDP2, LOC102159422, MMGT1, MTCH1, MYD88, NAP1L1,
OXA1L, PEX1, PEX6, PFDN1, PFDN2, PRDM12, SMARCAD1, SPTY2D1, SUPT16H, VPS72

GO term: protein carrier activity
Directly binding to a protein and delivering it either to an acceptor molecule or to a specific location.
Identifier: GO:0140597
Synonyms: protein carrier chaperone
Parent terms: is a molecular carrier activity
Child terms with annotated genes: membrane insertase activity (12); unfolded protein holdase activity (5); membrane protein dislocase activity (3); histone chaperone activity (15)
